PMC7388835 F6
Homo sapiens, Enrichr library PFOCR Pathways 2023

Study: PMC7388835
Set type: genes read from a pathway figure of a published paper
Resource: https://pfocr.wikipathways.org/

Genes (25):
HNRNPUL1, SERTAD2, ACTR3, ENY2, LEPROTL1, EPRS1, RBFOX2, TCEAL9, DUS2, KARS1, RERE, TNKS2, MYRF, MAPK3, MAG, PRPF40A, MARS1, TIMCC, ERF, ZBTB14, SCAND1, DNPEP, NF2, MRPS16, EPDR1
